# protein-lysine 6-oxidase activity

Organism: Mus musculus
Source: miEAA, miRPathDB GO Molecular function mature

microRNAs (1):
mmu-miR-501-5p
